MLC1 (Saccharomyces cerevisiae): relations recorded in curated interaction databases

MLC1 interacts with ACO1 (IntAct/BioGRID) [PMID 16554755]; BUB1 (IntAct/BioGRID) [PMID 16554755]; CAP1 (IntAct) [PMID 16429126]; CAP2 (IntAct) [PMID 16429126]; CMD1 (IntAct/BioGRID) [PMID 11805837, 16429126, 16554755, 18719252]; CUL3 (IntAct) [PMID 16554755]; ELF1 (IntAct/BioGRID) [PMID 16554755]; FPR2 (IntAct) [PMID 21179020]; IMD4 (IntAct) [PMID 16429126]; ISM1 (IntAct/BioGRID) [PMID 16554755]; LSP1 (IntAct/BioGRID) [PMID 16554755]; MCM5 (IntAct/BioGRID) [PMID 16429126]; MCM7 (IntAct) [PMID 16429126]; MSS51 (IntAct/BioGRID) [PMID 16554755]; NAB2 (BioGRID) [PMID 19840948]; NAF1 (IntAct) [PMID 14690591]; PWP1 (IntAct) [PMID 16429126]; RAD17 (IntAct/BioGRID) [PMID 16554755]; RAD53 (IntAct) [PMID 16429126]; SLF1 (BioGRID) [PMID 22271760]; SND1 (IntAct) [PMID 16554755]; SRC1 (IntAct/BioGRID) [PMID 16554755]; SSA1 (IntAct) [PMID 19536198]; SSA2 (IntAct) [PMID 19536198]; TOM1 (IntAct/BioGRID) [PMID 16554755, 27552055].
MLC1 is in a complex with CMD1 (IntAct) [PMID 14681455, 24467403].